AP1AR (Homo sapiens): relations recorded in curated interaction databases

AP1AR interacts with ANKFY1 (BioGRID) [PMID 34079125]; AP1G1 (BIND/HPRD) [PMID 15775984]; AP1S2 (IntAct/BioGRID) [PMID 26496610, 28514442, 33961781]; AP1S3 (BioGRID) [PMID 33961781]; AP2B1 (BioGRID) [PMID 34079125]; ARHGAP18 (BioGRID) [PMID 35271311]; ATG16L1 (BioGRID) [PMID 37689310]; ATG9A (BioGRID) [PMID 34369648]; B3GAT1 (BioGRID) [PMID 34079125]; CFTR (IntAct) [PMID 36012204]; CLTA (BioGRID) [PMID 35271311]; CLTB (BioGRID) [PMID 35271311]; DUSP9 (BioGRID) [PMID 27432908]; ELAVL1 (BioGRID) [PMID 19322201]; GGA1 (BIND/HPRD) [PMID 15775984]; GOLGA1 (BioGRID) [PMID 34079125]; HRAS (BioGRID) [PMID 30639242]; KCNJ2 (IntAct) [PMID 32541000]; KLC1 (IntAct/BioGRID) [PMID 32296183]; LAMP2 (BioGRID) [PMID 34079125]; MPRIP (IntAct/BioGRID) [PMID 30021884]; RAB4A (BioGRID) [PMID 34079125]; RAB5A (BioGRID) [PMID 34079125]; RAB9A (BioGRID) [PMID 34079125]; RB1 (IntAct) [PMID 20195357].
AP1AR interacts with RIGI (BioGRID) [PMID 32513696]; STX6 (BioGRID) [PMID 34079125]; STX7 (BioGRID) [PMID 34079125, 35271311]; TGOLN2 (IntAct/BioGRID) [PMID 29568061].
AP1AR is in a complex with AP1B1 (CORUM) [PMID 15775984]; AP1G1 (CORUM) [PMID 15775984]; AP1G2 (CORUM) [PMID 15775984]; AP1M1 (CORUM) [PMID 15775984]; AP1M2 (CORUM) [PMID 15775984]; AP1S1 (CORUM) [PMID 15775984]; AP1S2 (CORUM) [PMID 15775984]; AP1S3 (CORUM) [PMID 15775984].